PMC8346236-NIHMS1724355-supplement-4.xlsx-HBEC siYT Down Genes-hgnc Symbol
Homo sapiens, Enrichr library Rummagene signatures

Study: PMC8346236
Set type: gene sets mined from supplementary tables of open-access papers
Resource: https://rummagene.com/

Labelled down (862):
L3HYPDH, ENC1, MOB1B, NXPE3, PRDM4, SACS, NALCN, ALOX15B, FRS3, PKP1, BCAT1, TNFSF11, IGF2, HYAL1, LHFPL6, DBN1, ADGRF4, DSC3, PDLIM2, SYNGR3, ITGB8, ODC1, SPC24, CTH, SLC35F2,
NOS1, MME, FANCI, AREG, DNAJC6, LOXL1, TGFB1I1, PLEC, GLB1L3, ZNF22, CEACAM7, PAQR7, HSF2BP, RAB10, DKK1, KIF7, GAB4, IVL, TGFB2, CANT1, CCND2, EZR, UBASH3B, PSG7, NDRG4,
EMP1, ASNS, IL1RN, NTNG1, ID1, ELOVL4, PPP2R3A, CENPP, RNF222, WWC1, PRKCQ, KIFC3, MYO5A, MFAP5, LRRC1, CAV2, CCND1, CDA, FMNL2, CEACAM21, CDC6, TAGLN3, SHANK2, JPT1, TBC1D4,
LIF, AKAP12, PLA2G3, EPB41L5, GTPBP6, CCBE1, QKI, MB21D2, KRT16, SFXN1, BHLHE40, PLCXD2, SPRY4, NMT2, PLAU, PHLDB2, LACC1, SPOCK2, DSG2, CPA4, GLS, GCNT2, MOCOS, GAB2, ATP6V1B1,
USH1G, AGPAT1, ARSI, E2F7, SRPX, SACK1B, ZFP57, LDLRAD2, PRICKLE1, SNUPN, TRIM16, TAGLN, PEAR1, PROSER2, IGFN1, CRTC2, BNC1, OTOP3, G0S2, CRCT1, SQLE, FRAS1, HOPX, KLF8, FLII,
ULBP2, CPA6, KISS1, HES2, FBN2, MARVELD1, CDKN3, MSMO1, IL1R2, FAM167A, PRDM8, ADCY3, RASSF6, NLRP1, PCSK6, ETS1, SLC25A43, FGF11, NFKBIZ, CEACAM6, SFR1, NKX2-8, TUBB6, PRSS1, GJC2,
RPL22L1, TCOF1, GLO1, RAD23B, ERN1, BCL2, GLUD1, PROCR, NT5DC2, AMOTL1, HSD11B2, PRSS3, ANXA3, MAP1B, LAMC1, ACTB, SGTB, EPDR1, SERPINB2, STX2, SDSL, MATN3, SLC16A6, AMIGO2, BCAR3,
IL1A, EIF5A2, BPGM, CSGALNACT2, HMGCS1, ATF3, AIFM2, PRSS3P2, SNX24, PSG1, KRT81, PRKCI, ESAM, COTL1, DENND6A, CHAC2, PLEKHN1, IGSF9, CRYBG2, FSTL1, LPAR5, CORO2B, RAET1E, CXCL1, NPR3,
TJP1, IGF2BP2, ACLY, MCM6, GADD45A, RAB32, ARHGEF26, GATA3, SULT2B1, SELENON, CFAP251, HBEGF, LRAT, EHD2, NOP2, MMD, ITGB7, SKA1, PIEZO1, SLC7A1, SGPP1, FSTL3, TTYH1, BTBD19, SLC39A14,
RAET1G, P2RX5, PRMT3, GJA1, FMNL3, ARHGEF10, PLK3, IL1RAP, EXO1, FGD1, TIMP3, PAPSS2, NABP1, SLC66A3, CLDN16, FADS3, RDH5, SDC3, NT5E, CREB5, ARHGAP22, TRAF3IP3, TUBA1A, SUSD2, CENPV,
PERM1, CCL20, PHF19, ETV4, DIAPH3, CDK5R1, DENND5B, NRG1, GSDME, SHCBP1, CXCL3, TINAGL1, RAP1GDS1, KCNMA1, GREB1L, FOSL1, MAP3K21, APBA1, UFSP2, CTAGE4, LRRC8A, CHAC1, CXCL6, SPRR2E, CTAGE1,
CLDN11, TENT5B, PLXNC1, BCL2A1, FMNL1, IL33R, COL12A1, KRT80, ITGBL1, CYP51A1, FHOD3, PIM1, CELF2, TNFAIP3, DSG3, CXCL5, COX6B2, NAALADL1, COL8A1, PRKG2, FST, FAHD2B, GFOD1, HTR7, IDH3A,
LGALS1, TTC7B, CCN1, FGF2, AASS, SFXN4, SERPINB13, CLCF1, SDC2, ETV5, PSG8, PAQR5, TTLL11, TUBB3, ZFYVE9, ANGPTL4, KIRREL1, MICAL1, FUT1, ADAM19, GAL, OSBP2, NOSTRIN, ARL14, RASGEF1A,
CRYBG1, PRSS2, CAD, PCID2, HSPB8, THBD, CDH6, PTP4A1, DSCAM, MPRIP, ATP8B2, FAM228B, UAP1, CPS1, SHC1, LIPG, ALDOC, PFN2, ST6GALNAC2, KIAA1549L, HSPA4L, PPARD, GAS6, AP2B1, PRSS22,
MROH6, MET, SLCO4A1, COMMD10, RUMY3, AP1S3, GNB4, ARHGAP29, SPTB, SPRR1A, BMPR1B, MGAT4B, FKBP10, KCTD12, SCEL, PTAFR, CSRP1, MMP1, SPRR2F, SUCLA2, THBS1, PLCD1, DESI2, EDN1, SLC6A15,
EXOC5, VGLL3, ERFE, NBEAL2, CDH11, LAMA3, ETHE1, SYN1, BTG3, IL17D, FSD1L, PDIA4, PCNP, ELF4, MDC1, TMPRSS11B, ADAM8, LPCAT4, TNFRSF9, EFEMP1, KCNQ5, PTGER1, MKI67, TNFRSF25, CXCL2,
VAV1, TUBB4B, CTAGE9, MALL, BCO2, DTNA, MBD1, SLC16A2, GLIS2, KIF4A, TPRG1, CAMK2A, HAL, SERPINE1, CAMSAP2, SLAMF9, DDAH1, SNRPE, MORC4, DLL4, SLC1A4, KRT86, WWTR1, SLC25A32, NACAD,
FASN, CKAP2L, GDPD3, FLNB, CDR2L, SLC29A2, NLN, GRAMD1A, PLK2, KIAA0040, AOX1, SPRR2A, AUNIP, VKORC1L1, NIPAL3, RAD51AP1, ICA1L, VSTM5, LRP8, STMN3, KALRN, ENTPD3, MCM10, SERPINB5, DDHD2,
TUBA1B, FIGN, NUP35, EPHA2, LITAF, LRRN4, SNAI2, PEA15, JAG1, FSIP2, LDLR, PEG10, UNC13D, B4GALT4, ARSJ, PPP4R4, AHNAK2, ZPLD1, SLC22A15, GOLGA7B, ERMAP, PREP, EREG, DLC1, MXD1,
MAP3K9, TM4SF1, NOCT, PLAT, AK3, PLPP1, DST, S100A14, AMOTL2, COL8A2, ABCG2, EPB41L4A, CCDC122, IL18, DAPP1, ALDH1A3, ACAP1, SCD, AHNAK, CCN2, HEG1, SLC7A5, CAVIN1, MIA2, ITGA6,
PSMC3IP, KIF18B, HK2, CAV1, TUBA4A, KIFC1, RND3, DTL, FZD7, GJB3, TMEM154, ABI3BP, KRT14, PSG6, KCNG1, DUSP7, TNFAIP2, GALNT3, CTNNAL1, IPPK, RGS16, CTAGE15, VSIR, SLFN5, GINS1,
SGCB, ANTXR2, CCDC85B, CDH4, PPBP, LTBP2, EPS8L3, ITGA3, BICD1, CD274, SPEG, TEAD4, CORO2A, HNF4G, RBBP8, ZNF185, CTPS1, SLC35G2, PDE10A, KIF4B, KRT17, UPP1, PDCD1LG2, NANOS1, MYADM,
GPX3, AGPS, ESR1, LAMC2, FDPS, CD83, CLGN, PCNX4, FERMT1, CYRIA, CDC42EP1, ADAMTSL4, PVR, TEAD1, PRR11, TP63, STXBP1, NRCAM, RAD51, NUDT10, DONSON, FYN, PPL, B3GALNT1, FAM216A,
PRDM5, IER3, ANXA10, P3H2, AVPI1, IL23A, BCS1L, GRK5, YAP1, PHACTR2, EGR1, ACTN1, FGFBP1, PYGL, RGS2, LPAR1, AFAP1, SPRR2B, CWH43, SLC9B2, SEMA3B, ASB1, IL36RN, GPR153, MEST,
PLA2G4D, PCED1B, CTAGE8, MMGT1, RNF215, JOSD1, SERPINB7, TRIM36, RAB3B, STARD13, TMPRSS11F, ADAMTS1, RSL24D1, CEACAM5, SOCS3, SPRR2D, AJUBA, KRT6B, LMNB2, HPRT1, NDC80, CAP2, NOL9, NTSR1, LGALSL,
SLC44A2, PIP5K1B, RUMY4, ADAP1, CNTN3, DPF3, CTAGE6, SPRR1B, PADI2, ARSG, ADAMTS14, SEC14L2, ITGB2, DSEL, CYP2S1, GPRC5A, ANO1, FLNA, PMEPA1, MAPK11, MSN, TOM1L2, PBK, TRIB3, STRN,
NFKB2, FRMD6, SPRR2G, ST3GAL4, FLI1, CAVIN3, NUDT17, PSG4, TNNC1, ULBP3, KLK9, ABL2, SPX, MYO1E, RNF223, MAP3K20, RASSF8, HOMER1, POFUT4, LRATD2, DEPDC1B, PCLO, POLB, NRIP3, SH2D5,
ARL4C, TACC1, HAP1, PBX3, KLK5, DCBLD2, EML2, IQGAP3, ITGB4, PDGFA, PPP1R15A, ZNF146, VIM, CEACAM1, ACAD11, KRT5, TRAF1, FNDC4, STARD4, GPR161, ZNF136, FHL1, MGAM, OTOP2, LAD1,
NEK3, ALDH1L2, RAET1L, TRIM16L, STC2, CNIH1, SPATS2, DKK3, CDCA7, GLUD2, PHLDA2, EGFR, FADS1, MAP7D3, ADGRG6, FGF5, NAPRT, TNFRSF12A, HMGN2, PLXNA2, NRP2, S100A16, IL17C, GRAMD2B, KRT6A,
ELOVL7, FAM169A, PADI3, TBC1D19, CORO1A, TUBE1, IL1B, CEMIP, RUMY2, CBARP, NCS1, UCHL1, S100A10, RAPGEF3, STPG1, PLS3, TFPI2, CLIC3, RAB27B, FGFRL1, EDEM2, PTPN14, TUBA1C, TMEM97, ZNF282,
VGLL1, FAHD2A, ULBP1, GATA6, CHST3, SFN, ANKUB1, FCHO2, TBC1D2, MATN2, CEP55, INSC, ALDH3B1, SCN9A, ACO1, TPX2, ZNF333, TPPP, PSG3, KRT4, MMP10, TBCA, MVD, PDGFB, NOXO1,
SHC4, GJB4, SDK2, NIPAL1, MTCL1, BCL2L1, THSD4, MCFD2, ANXA11, SLC16A7, SLC2A14, PCBP4, ECM1, OR2I1, SEMA3A, SAMD5, TGM1, SRI, DTX3, MIOS, BMAL2, TTPAL, FJX1, STAC, KLF12,
FERMT2, GDA, COXFA4L2, SLC2A3, LETM2, PHLDA1, MAP4, ZBTB38, L3MBTL4, LAMB3, STAMBPL1, NUDT11, CCNA1, TMBIM1, EMP3, PSAT1, FUT4, PNPLA3, ELK3, TNF, KRT6C, SNCA, RUMY1, PLEKHG3, PSG9,
NXPH4, SLC16A5, HSPG2, SLC4A3, RNF150, MIEF2, AXL, NSG1, MT2A, TMC7, P2RY2, CDCP1, TPM1, MAB21L4, MT1X, PARVB, EPGN, CCDC88A, SMTN, FOS, CLDN1, HSD17B8, SPTBN1, LTBP1, TSLP,
NEDD4, OPHN1, SAMD4A, OSBPL6, S1PR3, HDGFL3, WNT7B, DNAH14, RTN4R, ULK2, WNT7A, ALOXE3
